GO term: macromolecule depalmitoylation
Species: Bos taurus
Database: Gene Ontology annotations
Description: The removal of palymitoyl groups from a macromolecule.
Identifier: GO:0098734
Parent terms: is a macromolecule deacylation
Child terms with annotated genes: protein depalmitoylation (3)
Aspect: biological process
Evidence codes: IEA electronic annotation

Genes annotated directly: involved in, IEA (15):
A0AAA9SGT7 ABHD10 ABHD17A ABHD17B ABHD17C CLN5 CPT1C DESI1 DESI2 G3MWX2 LYPLA1 LYPLA2 LYPLAL1 PPT1 PPT2
